Organism: Saccharomyces cerevisiae S288C
Source: Gene Ontology annotations
Aspect: cellular component
Evidence codes: IDA direct assay; IPI physical interaction

Genes annotated directly (3):
- CDC14 (phosphoprotein phosphatase CDC14): part of, IDA PMID:10219244; IPI PMID:12923057
- NET1 (Net1p): part of, IDA PMID:10219244; IPI PMID:12923057
- SIR2 (NAD-dependent histone deacetylase SIR2): part of, IDA PMID:10219244; IPI PMID:12923057

GO term: RENT complex
A protein complex that mediates transcriptional silencing at the rDNA locus (the name derives from regulator of nucleolar silencing and telophase). In Saccharomyces the complex contains Net1p, Sir2p, Cdc14p, and at least one more subunit.
Identifier: GO:0030869
Parent terms: is a chromatin silencing complex; part of nucleolus
